Organism: Xenopus tropicalis
Source: Gene Ontology annotations
Aspect: biological process
Evidence codes: IBA biological aspect of ancestor

Genes annotated directly: involved in, IBA (7):
cdc42ep1 cdc42ep2 cdc42ep3 cdc42ep4 cdc42ep5 LOC733735 XB5822256

GO term: positive regulation of pseudopodium assembly
Any process that activates or increases the frequency, rate or extent of the assembly of pseudopodia.
Identifier: GO:0031274
Parent terms: is a regulation of pseudopodium assembly; is a positive regulation of plasma membrane bounded cell projection assembly
Regulates: positively regulates pseudopodium assembly
